microRNA set: mir-412
Organism: Homo sapiens
Source: miEAA, miRBase Family precursor

microRNAs (1):
- hsa-mir-412
